Organism: Mus musculus
Source: Mouse Genome Informatics, Mammalian Phenotype annotations of single-gene genotypes

Genes whose perturbation gives this phenotype (1):
- Trim28 (tripartite motif-containing 28): Trim28<chatwo>/Trim28<chatwo> PMID:22110054

Phenotype: abnormal somatic mesoderm morphology
any structural abnormality of the outer layer of lateral plate mesoderm, located under (ventrally) the ectoderm, which forms the future body wall
Identifier: MP:0012180
Synonyms: abnormal outer layer of lateral plate mesoderm; abnormal parietal mesoderm morphology; abnormal somatic layer of lateral plate mesoderm
Parent terms: is a abnormal lateral plate mesoderm morphology
